Kinase: MAP3K13 (mitogen-activated protein kinase kinase kinase 13)
Organism: Homo sapiens
Source: KEA3, HIPPIE library
Content: binding partners from HIPPIE

Interacting proteins (11):
- GLO1 (glyoxalase I)
- H2AC20 (H2A clustered histone 20)
- IKBKB (inhibitor of nuclear factor kappa B kinase subunit beta)
- INPPL1 (inositol polyphosphate phosphatase like 1)
- KDR (kinase insert domain receptor)
- KLHL20 (kelch like family member 20)
- MAP2K7 (mitogen-activated protein kinase kinase 7)
- MAP3K13 (mitogen-activated protein kinase kinase kinase 13)
- MAPK8IP1 (mitogen-activated protein kinase 8 interacting protein 1)
- PRDX3 (peroxiredoxin 3)
- STAT3 (signal transducer and activator of transcription 3)
